Organism: Homo sapiens
Source: DIANA-TarBase v9

Targets supported by HITS-CLIP (213):
ENSG00000285779, LYAR, GLCE, MAPRE2, DMXL2, DOCK7, ENSG00000228144, PUS1, MIER3, ACVR2A, HERC1, ADAM22, DOCK5, HSPBP1, IRS1, GTF2E1, ADAR, CORO1B, GPBP1L1, CDC42BPB, KIF1B, SCRN1, ENSG00000283782, AKAP9, AKAP11,
RNPC3, SYNCRIP, IP6K1, EPB41L4B, SEL1L, VAMP7, ADGRG1, CNKSR2, GPS1, AGO4, ZBED6, GPT2, DIS3, NDUFAF1, ATXN1, ATR, CPEB4, DCTN2, ANKRD50, GNAQ, MACF1, FKBP9, SET, PCNX1, TM9SF2,
RRAGB, ELP1, RPS6KC1, RCAN2, DYNC1H1, EIF1AD, RAB2A, CNDP2, RIMS2, DOCK3, CC2D1A, RAD50, RAPGEF4, DMD, FKBP3, SORCS3, ATRN, ZBTB44, ACY1, PTPRM, RAB10, FEZ1, ABHD14A-ACY1, GIT2, BTBD10,
EIF4G3, BIRC6, TMBIM4, GNPTG, CREBL2, RCHY1, DTNA, ETF1, USP48, RABGAP1L, MEF2A, CRBN, C9orf72, PRKACB, GABRA1, SPOPL, FAM117B, LEMD3, TASOR, PEG3, ARIH1, RPL4, DSCAM, AARS2, PURA,
OGFOD1, TUBGCP3, DCTN1, SMARCA2, SKI, DNAJC18, DLST, PRKCB, AP3M2, CLOCK, ENSG00000288258, MCM3, UNC80, CHD2, NCDN, MCRS1, RASA1, ZFX, LRBA, SPOCK2, PDS5A, LSM14B, MAP4K5, RNF169, TTC14,
SLC39A1, PCLO, ADCY6, BICD1, RFX7, OBSCN, FRA10AC1, FHL1, ENSG00000258864, UBA6, CPSF6, USP11, INPP5F, HMGXB3, GANAB, ATP6V1F, PPP1R16B, PPP1R12A, PTPN5, SH3BP5, EFNA5, CNTNAP5, NCOA1, AGRP, IQSEC3,
SDCBP, APPL1, LYST, ABHD10, YME1L1, RAB11FIP4, SEPT5-GP1BB, MAST4, C11orf87, SLITRK1, COG5, ATP2B1, CACNB4, BAZ1B, RHOT1, TSC22D3, B4GALT6, AMD1, MED28, TAOK1, XPO1, SEPTIN5, MTM1, CACTIN, IRS2,
EPB41L1, TRAK2, FNBP4, SYBU, ST6GALNAC3, PCGF5, FAM120A, PITPNA, TMEM47, SMURF2, TRPS1, CMC4, CNIH1, ANKRD39, KIF1A, GIGYF2, CFAP263, MCM3AP, PPP4R2, NWD2, GRIN2A, EPHA4, ZDHHC17, APC, LRRTM3,
MYCBP2, WAPL, UGCG, ANGPTL2, MAST3, SMG7, THBS2, GPR88, EEA1, TNIK, CTNNA2, HOOK3, WIPF2

Targets supported by qCLASH (1):
TTC9

microRNA: hsa-miR-491-3p
